ventral tegmental area, right
Homo sapiens, Harmonizome dataset Allen Brain Atlas Adult Human Brain Tissue Gene Expression Profiles

Set type: tissue
Association: gene-tissue associations by differential expression of gene across tissues
Measurement: gene expression by microarray

High expression (1076):
TP53, PRDM10-DT, RXFP3, FAM193B, C1orf210, LINC01120, SPRED3, EIF4BP3, RBPMS, CASKIN2, DCAF12, ABCB1, SDC1, KIAA1549, ATXN3L, PBX1, ALDH1A1, SLC6A3, RDH11, INCA1, EN1, RPGRIP1, HASPIN, HUS1B, INS,
MTMR3, CREBRF, FGF23, LOC100294362, NTN1, SLC25A51P1, IMPG1, CSHL1, HCG9, BIN3-IT1, HEATR1, KRT6C, SYNRG, PIK3AP1, LHB, TPH1, CDK15, MMP19, OR5T2, CIRBP-AS1, KIF26B, HAP1, ZNF674, DLL4, ZNF383,
CD27-AS1, CANT1, PLEKHN1, PPM1F, SLC51B, ZFP41, MIF4GD, CSAG4, DMXL1, RFNG, SEPHS1P4, DYRK4, ANP32CP, SLC10A1, CHRM5, SPANXA2-OT1, LINC00261, RCAN2, SRC, SSH2, CLPTM1L, CCAR2, SCRN1, RUSC1, DSTNP3,
TRPC6, C10orf53, RNF20, IL2RB, GOLGA8IP, OR4C12, ZNF542P, ACAD10, NBR2, TCF7L1, GPANK1, TAS2R1, TM9SF3, GPHA2, IFNAR2, NTSR1, TH, SPTY2D1, DPYSL5, IRX5, VGLL2, TNS2, SSU72P1, PEX16, ITIH2,
DCAF17, OR13C4, ASMT, UGGT1, FAM216B, TMPRSS2, RBM22, RAP2C, MB, COQ2, GOLGA8EP, SFTPB, PTDSS2, PLCB2, UTP14A, BTNL8, BICRA, SUGT1P1, CCL17, TRIM5, POU3F2, FAM163A, HTR6, NAP1L1, PRRX2,
MAB21L3, HEATR5B, ZNF701, EFCAB3, TTLL5, TRIM15, NOP14-AS1, ATXN1L, MAP3K20, H2AX, DDC, SLC36A2, FEV, ITGA1, SPANXB1, SPCS3, IHH, TMED10P1, GPR161, ZNF791, LINC00977, CDK5R2, RETN, HOXC4, NCKAP1L,
TMPRSS3, APOL1, CD72, LLPH, SPATA32, PSMG2, ARHGAP11B, TEKTL1, CHRNB3, FLJ30901, NUDT13, CEP41, TFF3, KANK4, PRELID2, ZNF479, SDC2, SCUBE1, DMRTA2, KCTD20, HBP1, GPHB5, LOC389199, DCAF4L2, ZNF221,
TZMP1, CDK11B, ZNF225, ACTG2, ZNF746, PYGL, CCL14, OR2A5, H2AB1, FRMPD1, SYCE1L, ENO4, CTBP1-DT, PDGFA, BMP2, ZNF585B, OR10Q1, F13A1, CGB1, MIOX, GFRA1, SEMA6D, GH1, FREY1, NTN3,
TMEM167B, LOC442113, OR5A1, FOXO4, COL11A1, ZNF443, RHO, ZNF788P, TAGLN, LOC100288788, METTL2A, BMP10, UFSP1, HBM, REP15, G6PC3, CIMAP1B, KLHL1, RLIM, LOC145837, CD4, CCNG1, FLYWCH2, PRDM7, ADAM15,
RNF38, PCDHB4, FYB2, RET, GRP, SLC18A2, MGC24103, MECP2, GCH1, SLC6A19, TRIM38, PUS10, FAM9B, GPR152, ANKRD20A5P, EIF5B, ACSBG1, LRRC41, SLC6A10PB, CLDN1, SPMIP9, DAPL1, SOS2, SERPINE2, C9orf85,
EIF3H, HIBCH, TERT, BACH1, BTN2A3P, MAST2, SUPT20H, OAS1, FSCB, LCE1D, TMCC3, PROSER2, CHRFAM7A, CMAS, GPR12, CAVIN2, EXOC6B, OR52E8, FTSJ3, C8orf74, DHFR, SLC16A3, C6orf47, TMEM201, BLZF1,
PDCD1, SRPX2, MYOM1, PLIN4, UPB1, NFATC4, PLEKHG2, PLEKHG7, YIPF4, LOC647030, KLF14, MYH11, SOS1, SGCB, SRP54, RNF144B, NUBP2, LILRB5, LOC646513, KTN1-AS1, KIAA1958, UBIAD1, BCL10, PIK3CG, WASH7P,
ZAR1, FTHL17, LOC100128843, GPR179, BAALC, PCSK7, GLB1L2, SESTD1, SLC6A4, TRPC5, TSR1, FAM234A, ASRGL1, LRCH4, HHAT, BGN, PLEKHO2, VMAC, GATA3, DRD2, ARFRP1, TSLIG2, PRDM11, TRIM8, CHD2,
ACTR10, MARCO, LMX1B, AURKB, ASIC3, NCR1, DEFB132, LOC728819, SIGLEC11, LLGL1, KCNJ4, SH3TC1, SIAH3, HAR1A, ST8SIA6, SYNPO2L, NKAP, OR2C1, POLR1HASP, CCDC166, RAB1B, SLC25A16, DHRS4L1, LIMD1, SHE,
CFB, PHYH, WFDC10B, PDE4B, AJAP1, C22orf46P, DPEP3, TPH2, FERMT1, VPS4B, SFMBT2, PAFAH2, RLIMP3, LGALS9B, C12orf76, LIPN, TCP11L1, CSMD2, CBARP, ARHGAP23, SLC35G3, SLFNL1, SET, KLF2, CHRNB2,
ADM2, SORD, DDX18, OGFR, ELOVL2, ATP13A5, SPRR1B, PHF11, AURKC, EXD2, RRAGC, ANKRD13C-DT, LMNB2, SAP30BP, SNX30, TDRD3, ZKSCAN2, GREB1L, MATN3, METTL1, TTF2, ACTR8, CREBL2, STYXL2, GUSBP11,
IGDCC4, XXYLT1, SLC45A3, SLC5A10, RCC1, ZNF790, LOC113230, ACSM2A, LOC100131582, C19orf44, PRR13, FOXF1, FAM177A1, EXOSC6, GON7, FOXQ1, CYP20A1, MGC16275, GTF2E1, LOC644422, CYSLTR1, NKIRAS1, PPIP5K2, ITGAD, LOC646719,
LINC00315, IRAG1, SMG9, LOC100130691, SERF1B, EDN1, UBE2Q2, PMEL, LOC100128364, TTLL10, VWC2L, LOC100128816, HOXB13, TMEM37, IL10RB, CEACAM4, DUSP8P1, TRIP13, IFT20, RNPS1, LOC100132306, TAT, PEX12, LOC100128416, HYPK,
MON1B, SMARCA2, MOSPD1, LMAN1L, PRSS56, BLOC1S5, C19orf25, VPREB3, NCAPG, OR7E36P, C1QTNF12, DNAAF9, ATP8B3, HORMAD1, CACNA2D4, TMEM175, PCOTH, ZFPL1, DRC8, SNAP23, KBTBD13, LASP1, NEK8, TRAF3IP3, FN3K,
DCUN1D1, HBEGF, LYPLAL1, LOC643387, WDR62, FABP4, NOP56P2, KLKB1, ABCA4, ADARB2-AS1, LOC100288929, TLK2, TRGV5, SUCLG2, IGSF5, CIMAP1C, FLJ43681, KRTAP2-1, MED29, TBC1D22A-AS1, TNFRSF8, GUSBP1, SPAST, FOXI1, CLIC3,
KCNK5, KLHL30, GALNT10, UBE2E1, CYP4F8, SGCD, ISG20L2, TMEM100, PCDHB13, LOC100129434, RHCG, TBXA2R, PSPH, ANO10, SDCBP2, DDX60L, CINP, DFFA, NXNL2, EPB41L4A-AS2, RPL39L, TEKT4P2, SYNE3, ABCA9, FANCL,
POLR2J, HMHB1, EMP2, P4HA1, HSDL2-AS1, MTURN, LINC00654, KMT2A, EVX1, SLC35G1, LMCD1, CEP350, NFE2L1, SMURF1, IL17RD, NEU3, LOC100129361, LRRC8E, DYNC1I2, APOL4, TMEM87B, WT1-AS, C18ORF21, PLEKHA8P1, ASCL1,
CELF6, KRTAP19-8, NHERF2, DIABLO, SPMIP8, TMEM132C, TOX2, VAMP2, TRARG1, KCTD7, MTAP, BIRC2, ESR1, F11, ARFIP1, LINC01590, CYP2W1, SOX30, ISM1, CIMIP5, AGBL2, LRRC55, EPHB2, SPACDR, ARL6IP6,
LOC283683, YIF1B, LTB4R, GPC6, HES1, ZSWIM4, CRB2, C5orf58, GBP1, LOC400750, IGF2, CGAS, AQP7P1, INPP4B, WASHC2A, PHYHIPL, GARIN1B, FOLR2, CD27, IFT52, ANKRD31, PLCXD3, KLF4, ASCL5, KRABD5,
HESX1, LOC401242, PDGFRA, MCHR2-AS1, HNMT, XPNPEP3, COA5, TADA1, NSMCE1, PPP2R3A, KNOP1, KLF16, JAKMIP3, SMIM10L2B, PRELID3A, SASH3, OSR2, SLC10A4, NUFIP1, LRP6, RWDD3, TLX1, KLHL13, SHISA3, NOL6,
SMARCA5, KRTAP10-10, NPAS3, PTPRU, MIR99AHG, ARSI, PIMREG, LIX1L, VGLL3, APLNR, COXFA4L2, FAM149B1, ROCK1, SMCR5, FOXD2, PSMD13, PRF1, BZW1, TMEM220, MTERF3, CALU, CCDC70, BTNL10P, PCDHB19P, ASB4,
FAM13C, WDR35, AFF3, CXCL12, RIN3, UBA3, CASKIN1, ERI2, OR11H12, ADAMTSL5, ARMH3, ZNF626, CILP, GEMIN8, ASB18, EDA, ZSWIM8, KCNJ14, CDC20, GNS, SNAP29, FXN, TMEM277P, PMS2P1, TMPRSS6,
TCL6, SLC18A1, GDF5, CHRNA4, PLA2G2D, PLA2G12B, SP7, CAP1, SPICE1, ADARB2, PLOD1, ZNF43, IL26, ALDH18A1, TUB, LOC648987, GPATCH11, TMEM79, RTKN, GPR20, WASHC2C, SUCLA2, SMIM14, NIBAN1, ZNF646,
ALX3, PTGFRN, PABPC3, LOC400099, KATNIP, ANKRD40, HNRNPCL1, PCNP, SLC34A3, KIF12, TTLL2, BHLHE23, IFITM5, SHROOM1, CBX8, FGF7P3, LYPD1, BLID, RALA, GOLPH3, UCP2, PES1, STX18, PPP2R3B, PPP6R1,
OPN1LW, LMOD3, BCL2L10, MUC2, UNC13D, NPHS2, PSMA3, SCN4A, QKI, ASB5, OLIG1, RRP7A, TANK, DEFB128, FMC1, PTP4A1, AKNA, SPATA31J1, LINC00608, TMEM273, GMIP, FMO4, APEX2, ANKRD52, FAM110D,
RCAN1, P2RY14, TM6SF2, MDM4, TMEM207, GPR25, PYGO2, CD37, KCNJ2, PDCL3P4, NIPA1, ZNF592, FOXS1, TBL3, SLC19A4P, GALNTL6, SH3KBP1, GBP6, PNPO, CIMAP2, ATP5F1C, LYLDT1, LINC03042, SNRPB2, ST6GALNAC1,
FCMR, ACER2, EPAS1, CDC42EP2, RNF141, BCAM, TBC1D27P, FAM157A, HMX2, TAF12, ELAVL2, MARVELD2, B2M, ZSCAN30, SLC19A3, DIPK1A, UMOD, SRGAP1, PRDM5, FUT6, KIF13B, ZNF462, WNT5A, LOC442293, KCNMB1,
SH2D3A, TMBIM6, HELZ2, CHST13, PGM3, NCKAP5L, LOC100131785, PPY, CD34, ATP1B4, IL17REL, CASP8, PDZD11, PRR25, POFUT2, RAB42, CST5, CRISPLD1, ZFP90, LINC02913, GATC, HMGB1P16, SEMG2, SYDE1, TEDAR,
THBD, KLK9, SOX18, NAGLU, MBP, C1QL1, UBXN2A, TRIOBP, EVI5, RRAS2, IVL, SLC6A9, PPP2R5A, UBE2NL, MYRF, SPEF1, KLHDC7A, GPATCH2L, GPR149, SGSM1, IFT74, GGTLC2, P2RX3, OR3A1, GGNBP1,
GORASP1, SIX5, GRM2, TOM1L2, SLC25A19, VSIG10L, MACF1, HYCC1, BSND, RTBDN, TFF1, CRIPTO, GABPB2, UBE2L3, SOX14, USP46-DT, CCDC15, UBE2H, TXNDC5, PTGES2-DT, PPP1R3C, RPA4, TACC3, CA12, C19orf18,
LOC100133211, ARHGEF1, OOEP, PA2G4, XPO4, GAB2, MNDA, ART5, TBXT, IYD, PHGR1, SOX8, SETP10, OR7G1, BROX, COL8A1, MCC, ZNF37A, ZDHHC19, PAK4, PSMC5, EEF1AKMT3, IFNL2, SHROOM4, COMMD8,
ZBTB11-AS1, KRTAP12-4, ST13P2, XPO6, ZNF107, MIR205HG, RBMS2, DDX19A, DIRC1, TMEM86A, DCTN4, EHBP1, YBX2, GPR119, ZNF763, STPG2, ZNF687, ZNF621, CD6, HNRNPAB, DNAJC9, XRCC4, CHP1, TTPA, HMBOX1,
ZNF324B, PPBPP1, OR2W5, SPART-AS1, NACA4P, HVCN1, LDB3, STX7, SNRPEP4, TMC5, DLX4, SEMA5A, ZNF707, KRTAP10-8, IRAK4, TBATA, CSNK1A1L, FLT1, ABHD3, RNASEH1, ACTR2, HIP1, TTLL11, PRSS58, NKX6-1,
CISH, ZNF56P, GNAZ, POMC, PAPPA, CDC50B, DNAJB13, KRT86, TAPT1-AS1, APOBEC3F, ZNF675, APEX1, ARID5A, VAV2, TAPBPL, APCS, KRTAP1-3, DEPTOR, LCE1E, NIPSNAP2, LCE1A, PCYT2, HNF1A-AS1, FAM47C, KAT2B,
SMIM7, TMEM87A, SPIN4, IL17RE, EFNA1, LYPD2, TMEM171, IMPDH2, VEGFC, GBE1, SV2C, SAA2, PTPN22, BACE2, TMEM255A, TMEM60, H1-7, GGT3P, POLR2J2, AP2B1, ANAPC1P1, POU4F1, IL38, LOC100286895, SH2D2A,
CRTAP, EFNA2, CRACR2B, HOXB-AS3, ZBTB42, BCAS1, MAP4K4, SNX29, SLC17A3, SREK1, SLC14A2, SLC25A21, LEPR, KCNIP1, ANGPT4, ASTL, HMOX1, CDR1, GJB3, CTRB2, CSF2RB, ATG4C, ZNF565, SP6, ASB16,
FXYD1, ZNF24, GRB10, MED14, OXTR, CEACAM20, TTC12, PLVAP, TYSND1, CTAGE15, MAMSTR, ZNF699, PHLDB1, CYB5R1, RSPRY1, EFHD1, OR4K1, PPP1R11, SLC39A9, OR5L2, NCR2, SNX29P2, ARHGAP30, MED19, KRTAP2-4,
NEBL, OR10P1, RBM34, LINC01278, SYNM, SOX17, SIK1, MCL1, TNNI1, CTSV, SLAMF7, COL6A6, BORCS8, DNAJC5, FNIP1, RENBP, JOSD2, CTNNA3, ZNF843, SLC9B1P1, LINC01191, CPLX2, DLK1, CHRNG, F9,
TNFAIP8

Low expression (519):
ABCF1, SF3A3, RABL2A, PSMG3-AS1, GUCY2F, SCAP, PEX39, ABCC1, MORC3, PIGX, MRRF, PTPN4, SLC4A11, C2orf15, TRAPPC2, SLC35E1, PGLYRP2, NR1D2, EXO5, CTSA, ZNF670, SULT1A1, MAP3K14, NUP58, MDN1,
MLH1, RAD23B, LUC7L2, ZMYM6, PLEKHF2, FAM117A, METAP1, SETD4, ZRANB2, CEP57L1, LOC729222, PELP1, TCP10L, HSF2, ZNF584, INHA, ZP3, WDR12, C3orf38, G2E3, CCDC82, RBM12B-AS1, HAUS7, TRAPPC11, KIN,
NME7, TDP2, ZNF322, ZNF567, COMMD10, ALOX15, SLC9A8, NSFP1, HIKESHI, MRPL14, EIF2AK4, IFT43, NEURL2, COG5, BMP3, ZCCHC2, PLK1, MANBAL, NOP2, AP1AR, BAK1, PRELP, SLC33A1, AFG2B, ALKBH5,
MFF, C2CD3, CPSF4, COPB1, GLO1, TBC1D23, ANKRD16, TEX261, PRDM10, PABIR1, DRD4, UGT2B10, ZNF74, WASH2P, COG7, TMSB4XP8, STAC3, OR2V2, CHTF18, TMEM231, PHB2, FBXL5, MSL3B, ZNF628, CHKB,
FAM90A1, OCEL1, MAN2C1, LOC728613, SNRNP200, ZC3H12B, EIF2B1, EFHC1, EMC9, DDOST, POMZP3, YTHDF2, ILF3, ZSCAN1, CALHM1, ARPC1A, TRMT1, PARG, INTS3, GRPR, PTGER1, OR13J1, DYNC2H1, PRC1, APPL1,
TYW5, BACC1, PIGO, ZNF79, FEM1B, TPK1, USO1, TIMM17B, SPAM1, MSGN1, ACSS2, UAP1, ARL4D, ASXL1, ARHGAP44, PGAP3, NOBOX, C6orf132, CDON, NUBP1, ADAT2, LOC283788, NCAPG2, NUP153, LIPT1,
CHAF1B, WDR13, NUP37, KRTAP21-2, LOC100289230, TUBGCP3, MC5R, HAX1, SUPT20HL1, ZNF239, NCKIPSD, CATSPER2P1, CHIC2, ZNF497, PASK, PPP4C, TINAG, NIFK, HERPUD2, PLEKHA3, CSTF1, PABPN1L, OR1L4, GGPS1, GPR171,
LRRC28, WDCP, ANAPC4, KANSL1-AS1, KBTBD8, OPN1SW, TSHB, DNAJB12, ALOX12B, KLHL8, ATL2, LMAN2L, CLSTN1, TMEM248, BCKDK, FBXL6, MED7, MCM3AP, DBF4, LINC01000, ULK3, OR7C2, SNIP1, MED9, SCX,
MLX, POLR1H, ZNF546, VARS2, ALPI, ARF5, GAA, TOP3A, LINC00667, AUP1, LOC100287590, ZNF773, FLOT2, DET1, GGA3, FGF21, MATCAP1, POMT1, USP15, MTHFD1, MARCHF7, CLDN12, ZNF384, RPAIN, CTDNEP1,
UIMC1, MRPL16, STEAP2, REX1BD, TRIM52, RAB5IF, HBZ, SS18L2, CKAP5, VSIG8, PDIK1L, TNNI2, PARP2, GOLGA5, PPP1R12C, PRPF31, ASH2L, KLHL29, DGCR5, FHIP1B, CRAMP1, FHIP2A, ZBTB22, ODF4, PSORS1C1,
LCK, SFXN4, FHOD1, FAAH2, B3GAT3, NFKB1, CXCR5, OR4A47, PINX1, RAB24, MMAA, SAXO4, THYN1, MRPS22, MSANTD2, SLC35E2B, IL7, SLC25A42, ZNF251, PRORSD1P, ZNF862, DEFB129, CYP2F1, DALRD3, TPR,
TMEM161B, OR2T5, SSX2IP, SOCS5, WDR59, ARFGAP3, CCNF, UBL5, PARP6, THAP4, ZNF250, MED21, MSL3, RAD50, PUS7L, EP300, SENP3, CDC34, PRG3, XRCC1, EPC2, GTPBP1, SAXO2, CFAP44, MITD1,
HEXD, RANBP2, COL26A1, CKB, RETREG2, KAT8, NDUFS8, ACAD8, HMGXB4, PHF13, PSMB7, MBIP, GPR135, BRME1, WDR74, PIK3R2, RAB43, TCAF2, USP44, FAM219B, ADRM1, DGAT1, OVCA2, CIAO2B, PRH2,
UTP3, FLJ45248, SERPINB10, PIGL, RAD18, ZSWIM3, RESF1, BBS1, ZHX1, TRMT10A, P4HTM, GTF3C5, XRCC6P5, S100A7, ZDHHC13, PUS1, FBXO48, MKNK1, TASP1, RLF, POLN, SPAG1, TMEM186, IFT57, COQ6,
PPIP5K1, PLG, U2AF1L4, UGT2B28, ICMT-DT, ATR, ALAS1, ZFAND2B, PARD6B, EGLN2, FGL1, LOC256374, PGAP6, EPOR, EIF2A, ZNF12, USE1, ZFTA, INTS8, KCTD5, LOC729732, AGFG2, PGA3, LINC00470, MAPKAPK5-AS1,
NAA80, RRH, SBF1P1, LOC100128174, CASP3, LOC100130285, FAM13A, DCAF7, PPP6R2, AMZ2, SLC15A4, NRIP1, CREBZF, ZNF879, ZNF776, WDR11, LOC401357, CSNK1E, SORCS2, LINC00515, IFT25, MMS19, ERAL1, ZBTB7C, CTC1,
APH1A, BLOC1S4, SLC9A6, LINC00615, KLHDC9, TARDBP, DCAF8L1, NUDT6, BLOC1S3, PHYHIP, ZNF26, MCEE, WDR3, DCAF15, OR52K2, DMPK, ZNF343, TIMM13, CTAGE9, YKT6, ATP13A3, PDCD2L, DGUOK, ERMARD, SUGP1,
NUP50, ACAD9, NEURL4, CRYBG2, SHLD1, DNAJC2, ODAD3, FLJ20712, PSMA5, BTBD6, NOS2, MIEF2, IFT27, FBXW2, CNBP, CIART, USP7, NOSIP, ANKRD39, USP17L8, DDX47, ZCCHC14, TRIM72, FAIM2, ZIC5,
OR1D2, CAPNS1, NAA40, ARL16, ARL2, APRG1, XPA, ZBTB46, GLYCTK, ADTRP, NUDCD1, FSCN3, AP4B1, LINC00115, NCOA1, CCDC12, TRAPPC2B, ARMC8, ERGIC2, RAD9A, BOD1L1, CMSS1, LPAR3, KRTAP5-AS1, KLHL27,
CDK7, TMLHE, RPUSD2, ZNF205-AS1, TXNDC12, ATP13A1, CCDC88B, IGIP, CHTOP, PHRF1, PIK3R4, COQ7, OR2M3, DGKA, PCDH1, SMC3, PCDHAC1, MST1P2, SYNCRIP, RRM2, SACK1D, CENPBD1P, TOP1, NAA11, ATP5MF,
C1orf35, LOC90834, LEFTY1, POLR2D, EZHIP, HYLS1, C8orf34, TIFA, GALNT1, TSPYL3, MASTL, RBM4, SPDYE5, DCK, RPL22, ESRP2, ANPEP, RPS2, NIP7
